Decreased Body Length MP:0001258
Mus musculus, Enrichr library MGI Mammalian Phenotype Level 4 2024

Set type: genes associated with a phenotype
Resource: http://www.informatics.jax.org/

Genes (436):
Abhd5, Abhd8, Acap3, Acsl3, Acsl4, Adam17, Adamts10, Adamtsl2, Adgrg5, Adnp2, Aff4, Akap11, Akt2, Aldh1a2, Aldob, Amotl2, Ank, Ankrd1, Ankrd11, Ap2s1, Apoe, Aqp7, Arhgap10, Arid1b, Arid5b,
Arl4d, Arpc1b, Arrdc3, Asic3, Aspa, Ass1, Atf4, Auts2, Axin1, Baz2b, Bbx, Bcar3, Bcorl1, Bgn, Bmp2, Bmp6, Bmper, Bnip3l, Bptf, Bscl2, Btbd9, C5ORF34, Camsap3, Cbarp, Cbfa2t2,
Cd248, Cdh11, Cdh23, Cdk4, Cdo1, Cep19, Cfl2, Cftr, Chd2, Chd7, Chst14, Chsy1, Chsy3, Cidea, Clcn1, Clcn7, Cldn12, Cldn7, Clic5, Clip2, Clpp, Cnga3, Cnot3, Cnot4, Col1a1,
Col24a1, Col2a1, Col6a3, Col9a3, Colec10, Cpap, Cpe, Creb3, Csgalnact1, Csmd3, Csnk1g3, Csnk2a1, Cstb, Ctbp1, Cul3, Cxcl14, Cxcr1, Cyp27b1, CYP2C18, Daam2, Dagla, Dclk1, Degs1, Deup1, Dgat2,
Dgki, Dlg1, Dll1, Dll3, Dmbx1, Dmp1, Dnase1l2, Dock7, Dok7, Drd2, Dse, Duoxa2, Dusp16, Dym, Dyrk1a, Egr1, Eif4h, Eloa, Elp2, Enam, Epb41l4b, Epha3, Esr1, Evc, Evc2,
Eya3, Fads1, Fam163a, Fam20a, Fam20c, Fancl, Fbn2, Fbxl19, Fbxo38, Fgf23, Fgfr3, Fndc3a, Fto, Fzd9, G2e3, G6pc3, Garem1, Gatm, Ghr, Ghrh, Ghrhr, Gigyf2, Glce, Gmds, Gnas,
Gnaz, Gnpda2, Gnptab, Golga2, Gper1, Gpx1, Grb2, Greb1, Grik3, Grik5, Grk3, Gsk3a, Gusb, Gys1, Hand1, Hcn2, Hdac8, Hdgfl3, Hes1, Hes7, Hfe, Hip1, Hmbs, Hnrnpa1, Hook3,
Hspg2, Htr2c, Htr6, Id4, Igf1, Igf2bp1, Igf2bp2, Il17rc, Il2ra, Il6st, Il9r, Inpp1, Inppl1, Insig1, Iqsec3, Irs1, Itgb1, Itgb1bp1, Itpr3, Kat14, Kbtbd8, Kdm3b, Kdm5b, Kl, Klhl12,
Kmt2d, Kmt5b, Kras, Krt5, Krtap17-1, Lbr, Lep, Lepr, Lfng, Lgmn, Lin28a, Lmod3, Lmtk2, Lrig1, Ltbp1, Lztfl1, Maf1, Mamld1, Map4k5, Mapk6, Mapk8, Mark2, Masp1, Mau2, Pcm1,
Mbd6, Mc3r, Mesp2, Mex3c, Mfsd2a, Minar2, MIR92A1, Mllt10, Mmaa, Atr, Mmd, Mmp2, Mocs2, Mplkip, Mreg, Msi2, Msto1, Mycn, Myo6, Mysm1, Nacad, Ndc1, Ndufs4, Negr1, Nek1,
Nexmif, Nfxl1, Nkx3-2, Myc, Nppc, Npr2, Nr2e1, Nrn1, Nsun2, Nup133, Nxn, Opa3, Id3, Oxr1, P3h1, Pals2, Pappa, Pappa2, Papss2, Pax6, Pcdhb6, Pcnt, Pdcd6ip, Pde5a, Pdxdc1,
Pdzd8, Pebp4, Peli1, Penk, Pfkm, Phex, Phf2, Phf20l1, Phf6, Phip, Phkg1, Phrf1, Pias2, Pik3ca, Pik3r1, Pitx3, Plag1, Plcb1, Plin4, Plvap, Plxna4, Pmm2, Poc1a, Pofut1, Pole4,
Postn, Ppargc1a, Ppia, Ppp2r2a, Prcp, Prelp, Prepl, Prickle1, Prkar1a, Prkg2, Prl3d1, Prmt3, Psen1, Ptp4a2, Ptpn11, Pum1, Pxylp1, Rab24, Rab6b, Rack1, Raf1, Rasal3, Rbmx, Recql4, Rhobtb3,
Ripply2, Rit1, Rnf10, Ror2, Rp9, Rpl38, Rps6ka3, Rreb1, Ryr1, Samd4, Sbf1, Scube2, Selenop, Septin5, Serinc1, Sgta, Sirt6, Slc13a5, Slc20a2, Slc25a21, Slc29a1, Slc29a3, Slc35d1, Slc38a10, Slc38a3,
Slc6a8, Slc7a13, Smarcal1, Smoc2, Smpd3, Sms, Snph, Snx10, Sod2, Son, Sos1, Sox21, Sox4, Spag17, Sparc, Sppl3, Spred2, Sptan1, Ssbp2, St14, Stard4, Stau2, Stim1, Stk36, Stra6,
Sugt1, Surf1, Tacc3, Tbx18, Tbx6, Tcf20, Tet1, Tex2, Thra, Thrb, Timm50, Tlcd3b, Tmem106b, Tmem119, Tmem138, Tmem178b, Tmem184b, Tmem248, Tmem68, Tmprss15, Tnfrsf11b, Tnrc6b, Tph2, Traf4, Traf6,
Trappc2, Trappc2l, Tshr, Tsnax, Tspan32, Tst, Ttc28, Tut4, Twsg1, Ubb, Ube3b, Ube3c, Ubqln4, Uhrf2, Unk, Upb1, Usp1, Usp42, Vipr2, Vps37a, Vti1a, Wnt10a, Wnt3a, Wnt5a, Ypel2,
Ypel3, Zbtb16, Zbtb20, Zc3h14, Zfp202, Zfp91, Zmym4, ZNF174, ZNF383, ZNF469, Zzef1
